Organism: Homo sapiens
Source: Harmonizome dataset GWASdb SNP-Disease Associations
Set type: disease
Association: gene-disease associations by manual GWAS curation
Measurement: genetic association by data aggregation from genome-wide association and other genetic association studies

Genes (87):
- NEDD4 (NEDD4 E3 ubiquitin protein ligase)
- HLA-DRA (major histocompatibility complex, class II, DR alpha)
- STAT4 (signal transducer and activator of transcription 4)
- NOTCH4 (notch receptor 4)
- HLA-DPA1 (major histocompatibility complex, class II, DP alpha 1)
- TNIP1 (TNFAIP3 interacting protein 1)
- TNPO3 (transportin 3)
- IL12RB2 (interleukin 12 receptor subunit beta 2)
- SOX5 (SRY-box transcription factor 5)
- ITGAM (integrin subunit alpha M)
- PXK (PX domain containing serine/threonine kinase like)
- KIAA0319L (KIAA0319 like)
- PSORS1C1 (psoriasis susceptibility 1 candidate 1)
- LOC100506023
- AGER (advanced glycosylation end-product specific receptor)
- TNXB (tenascin XB)
- CD247 (CD247 molecule)
- HLA-DPB1 (major histocompatibility complex, class II, DP beta 1)
- LRMDA (leucine rich melanocyte differentiation associated)
- JAZF1 (JAZF zinc finger 1)
- HSPA1L (heat shock protein family A (Hsp70) member 1 like)
- SAMD9L (sterile alpha motif domain containing 9 like)
- WHR1 (winged helix repair factor 1)
- ANKS1A (ankyrin repeat and sterile alpha motif domain containing 1A)
- HLA-DQB2 (major histocompatibility complex, class II, DQ beta 2)
- ATG5 (autophagy related 5)
- AVEN (apoptosis and caspase activation inhibitor)
- LINC00305 (long independently transcribed non-coding RNA 305)
- MSH5 (mutS homolog 5)
- GRB2 (growth factor receptor bound protein 2)
- PHRF1 (PHD and ring finger domains 1)
- GRB10 (growth factor receptor bound protein 10)
- CLCA1 (chloride channel accessory 1)
- BANP (BTG3 associated nuclear protein)
- MACROD2 (mono-ADP ribosylhydrolase 2)
- TSBP1 (testis expressed basic protein 1)
- RAMP1 (receptor activity modifying protein 1)
- CNTNAP2 (contactin associated protein 2)
- BBS5 (Bardet-Biedl syndrome 5)
- GRK4 (G protein-coupled receptor kinase 4)
- PRRC2A (proline rich coiled-coil 2A)
- UPK1B (uroplakin 1B)
- DPH2 (diphthamide biosynthesis 2)
- ABCC9 (ATP binding cassette subfamily C member 9)
- STPG2 (sperm tail PG-rich repeat containing 2)
- TTC7A (tetratricopeptide repeat domain 7A)
- RHPN2 (rhophilin Rho GTPase binding protein 2)
- TMTC1 (transmembrane O-mannosyltransferase targeting cadherins 1)
- PDE4B (phosphodiesterase 4B)
- ANKRD44 (ankyrin repeat domain 44)
- ITPR1 (inositol 1,4,5-trisphosphate receptor type 1)
- LAMC2 (laminin subunit gamma 2)
- OPCML (opioid binding protein/cell adhesion molecule like)
- IKZF3 (IKAROS family zinc finger 3)
- CDH18 (cadherin 18)
- DYSF (dysferlin)
- ICA1 (islet cell autoantigen 1)
- ADARB2 (adenosine deaminase RNA specific B2 (inactive))
- UBE2L3 (ubiquitin conjugating enzyme E2 L3)
- SMAD3 (SMAD family member 3)
- CNDP2 (carnosine dipeptidase 2)
- SORCS2 (sortilin related VPS10 domain containing receptor 2)
- DGKQ (diacylglycerol kinase theta)
- RBMS3 (RNA binding motif single stranded interacting protein 3)
- ASAP1 (ArfGAP with SH3 domain, ankyrin repeat and PH domain 1)
- BANK1 (B cell scaffold protein with ankyrin repeats 1)
- ZNF423 (zinc finger protein 423)
- SLIT3 (slit guidance ligand 3)
- GALNT17 (polypeptide N-acetylgalactosaminyltransferase 17)
- CACNA2D1 (calcium voltage-gated channel auxiliary subunit alpha2delta 1)
- SFSWAP (splicing factor SWAP)
- ARMC9 (armadillo repeat containing 9)
- TSPAN16 (tetraspanin 16)
- IRAK2 (interleukin 1 receptor associated kinase 2)
- NOL10 (nucleolar protein 10)
- CHODL (chondrolectin)
- NPAS3 (neuronal PAS domain protein 3)
- C1QB (complement C1q B chain)
- SUSD3 (sushi domain containing 3)
- CADPS2 (calcium dependent secretion activator 2)
- FBXO32 (F-box protein 32)
- HPGDS (hematopoietic prostaglandin D synthase)
- PALM2AKAP2 (PALM2 and AKAP2 fusion)
- TMEM39A (transmembrane protein 39A)
- RSBN1 (round spermatid basic protein 1)
- FCGR2A (Fc gamma receptor IIa)
- MCAT (malonyl-CoA-acyl carrier protein transacylase)

Set: collagen disease
Link: http://jjwanglab.org/gwasdb/gwasdb2/gwasdb2/go_trait/DOID:854
